Transcription factor: VSX2 (visual system homeobox 2)
Species: Homo sapiens
Database: ChEA3 tissue library, innate immunity
Content: genes co-expressed with the factor in samples of this tissue

Co-expressed genes (300):
KCNE2, KRTAP10-7, FETUB, ADAD1, KRTAP10-4, RP11-613F22.7, RP11-182J1.11, ARL4AP1, AC131097.4, AC016908.1, CTD-2285G11.1, RP11-293G6__B.8, TRIM53BP, RP11-445O16.2, RP11-204M4.1, EIF4A1P12, TRAJ9, TRAJ6, NPM1P33, TRAJ35, CTD-2576D5.3, TRAJ7, RP11-390F4.2, TRAJ1, FXNP2,
RPS3AP3, TRAJ34, CKBP1, RP11-751L19.1, TRAJ5, RP11-227D13.2, TRAJ18, RNF2P1, EEF1A1P41, RP13-150K15.1, HORMAD2, BMPR1AP1, RP1-281H8.3, RP4-552O12.1, DNM1P34, STYK1, TMA16P2, TRAJ8, SPINK4, SLC25A14P1, IGLVIVOR22-2, LYARP1, FDPSP5, RP11-613C6.4, AC073415.2,
RP11-656G20.1, AC016292.3, JPH1, FASLG, RP11-15B17.2, RP11-1072C15.1, AC090453.1, CALM1P1, TXNDC8, AC073464.11, TRBV2, RP11-342M1.7, FAM204BP, KRT18P17, UCP1, COX11P1, ZKSCAN8P2, HOXC13, RP11-715I4.1, NPIPB7, RP5-837I24.1, KRT8P11, IRS4, IL31, SOST,
ANKRD26P1, OIT3, FDPSP4, ABCA12, FDPSP1, RP11-316K19.3, RP4-800G7.1, WBP11P1, RP11-358N4.6, TRAV4, RPL23AP80, PSMA8, TRIM64, AL135791.1, MAGEA6, RP11-616L12.4, SH2D1A, TPRX2, TEKT1, POU1F1, BHLHA15, SHMT1P1, CCNE2, MYH2, MYH1,
H2BC27P, AC017104.4, OLFM5P, RP11-1018J11.1, GHC-602D8.2, GAPDHP28, CD8A, ITM2A, GNAI2P1, PLA2G12B, DNAJA1P6, HSFY3P, SSXP10, TRAJ12, PCDH19, COL6A5, EVPLL, TRGV2, RP11-313I2.7, GGT2P, AP000648.6, STOX1, RPSAP44, SUV39H2, HNRNPA1P60,
RPL12P27, GNRHR, PLA2G2F, OGN, RP11-84H6.1, CTB-134H23.2, MYH4, WASHC2A, SNAPC1, RP5-1147A1.1, FKBP6, DTHD1, EIF4A1P11, SLC25A52, ERAS, XCL1, ESX1, XCL2, CEP162, METTL21C, GAST, AQP10, CTD-3138B18.4, OVOL3, GRIN2C,
RP11-320L11.2, MORF4L1P4, ZPLD1, RP11-540B6.2, CDY18P, GET4, SOCS5P3, TNFRSF10D, NPM1P5, WASHC2C, AMPD1, LGR5, FNDC7, PDZD2, SF3A3P1, TG, ATF4P3, PDGFD, OR5AU1, TRIM64EP, COQ3, SRD5A2, RP11-407N17.2, OCA2, AC226150.3,
USP30, LCK, HNRNPA1P39, NAALAD2, TMPRSS9, AC010731.4, PYY, RP11-69M1.4, RP11-678L1.1, HMGB1P4, DFFBP1, PLD6, TRIM75, WNT11, MRPS31P2, DADB-110M10.7, XXBAC-BPG32J3.19, OR2E1P, CFAP20, TRBJ1-5, GPRC5C, CDCA5, NPIPB6, CKAP2L, RP11-50D9.4,
TUFT1, ALX1, SPDYA, PZP, RPS15AP36, IMPG1, HMGB1P20, WIF1, OR6E1P, CHTF18, BAAT, NPY1R, VDAC2P4, EFL1P1, EED, SNIP1, TGIF2P1, RP11-886H22.1, RNASEH1P1, RP11-326L17.1, ODF4, SEPTIN14P12, PIWIL2, BSPH1, ANKRD31,
HSPH1, TDRD12, TPTE2, CYP2U1, HNRNPA1P21, KLRG1, LATS2, VN1R13P, RP11-11A9.1, SLC25A20P1, AP001331.1, HNRNPCP1, ALKAL1, KRT18P57, TTC41P, HSD11B2, RAD54B, IPO11, KRT19P3, RPL36AP45, PWWP3B, LL0XNC01-131B10.2, LIG1, ADAMTS20, OPALIN,
RP11-131O15.2, CTD-2666L21.1, IQCJ-SCHIP1, SACK1E, RPL23AP64, SNX16, RPL35P2, ELOVL4, KLHL3, TRGV7, LIN52, TYMS, HSPA6, VN1R90P, RP11-481A20.10, CCND2, CCNA2, HAO2, RPS2P4, NBPF5P, BTN1A1, TLX2, BEST2, PTP4A2P1, YTHDF3,
GOLGA6A, RP11-393I2.2, NR2E1, RP11-330L19.2, RNFT1P3, IKZF5, RP4-791K14.2, RRAGC, CREBRF, HSPA4, ATP6V1G2-DDX39B, RP11-241I20.4, SAP130, TBCAP3, AC138744.2, CAMSAP3, CCDC144NL, DNAJA1, TRGC2, AC018804.6, RP11-9D8.1, OSBP2, FOXJ1, MAP3K19, RP11-35N6.6
